GO term: response to phenylalanine
Species: Arabidopsis thaliana
Database: Gene Ontology annotations
Description: Any process that results in a change in state or activity of a cell or an organism (in terms of movement, secretion, enzyme production, gene expression, etc.) as a result of a phenylalanine stimulus.
Identifier: GO:0080053
Parent terms: is a response to amino acid; is a response to nitrogen compound; is a response to oxygen-containing compound
Aspect: biological process
Evidence codes: IEP expression pattern

Genes annotated directly (1):
- PTR3 (peptide transporter 3): acts upstream of or within, IEP PMID:15889294
